# PMC3943799 F2

Organism: Homo sapiens
Source: Enrichr library PFOCR Pathways 2023
Set type: genes read from a pathway figure of a published paper
Resource: https://pfocr.wikipathways.org/

Genes (21):
IFI16 MAVS IFI213 IFI214 AIM2 IRF7 IRF3 DDX41 DHX9 MYD88 MNDAL IFI203 IFI211 IFI208 IFI207 IFI206 IFI205 IFI209 DHX36 IFI203-PS IFI204

Study: PMC3943799
